# regulation of osteoblast differentiation

Organism: Rattus norvegicus
Source: Gene Ontology annotations
Aspect: biological process
Evidence codes: IBA biological aspect of ancestor; IDA direct assay; IEA electronic annotation; IEP expression pattern; IMP mutant phenotype; ISO sequence orthology; ISS sequence or structural similarity; TAS traceable author statement

Any process that modulates the frequency, rate or extent of osteoblast differentiation.

Genes annotated directly (15):
- Atf4 (activating transcription factor 4): involved in, ISS; IEA; ISO
- Ddx5 (DEAD-box helicase 5): involved in, ISO
- Esrra (estrogen related receptor, alpha): involved in, IMP PMID:11381083
- Fzd1 (frizzled class receptor 1): involved in, IEP PMID:1334084
- Gli1 (GLI family zinc finger 1): involved in, IEA; ISO
- Gsk3b (glycogen synthase kinase 3 beta): involved in, IMP PMID:28731198
- Hemgn (hemogen): involved in, IDA PMID:11161722; IBA
- Nell1 (neural EGFL like 1): involved in, IMP PMID:12235118; IBA
- Prkaca (protein kinase cAMP-activated catalytic subunit alpha): involved in, ISO
- Ptk2 (protein tyrosine kinase 2): involved in, ISS; ISO
- Rest (RE1-silencing transcription factor): involved in, ISS; ISO
- Runx2 (RUNX family transcription factor 2): acts upstream of or within, ISO | involved in, TAS PMID:9651525
- Smoc1 (SPARC related modular calcium binding 1): involved in, IEA; ISO
- Snai2 (snail family transcriptional repressor 2): involved in, ISO
- Ucma (upper zone of growth plate and cartilage matrix associated): involved in, IEA

Genes annotated directly: acts upstream of or within, ISO (5):
Pias2, Apc, Ctnnb1, Mir188, Rassf2

Further genes annotated to more specific terms (168):
Acvr1, Acvr2a, Acvr2b, Ahr, Areg, Atraid, Axin2, Bambi, Bmp2, Bmp4, Bmp6, Bmp7, Bmpr1a, Bmpr1b, Bmpr2, Ccn1, Ccn4, Cd276, Cdk6, Cebpb, Cebpd, Chrd, Cited1, Clic1, Cnr2,
Crim1, Cthrc1, Ctnnbip1, Ddr2, Dlk1, Dlx5, Dnai3, Erfe, Fam20c, Fbn2, Fbxo5, Fermt2, Ffar4, Fgf2, Fgf23, Fgfr1, Fndc3b, Gdf10, Gdpd2, Gli3, Gnas, Grem1, Hand2, Hdac4, Hdac5,
Hdac7, Hdac8, Hey1, Hoxa2, Id1, Id2, Id3, Ifitm1, Igf1, Igfbp5, Il6st, Ilk, Ipo7, Jag1, Jund, Limd1, Lmna, Lrp3, Lrp5, Lrrc32, Ltf, Mef2c, Men1, Mir100, Mir106a,
Mir125a, Mir125b1, Mir125b2, Mir133a1, Mir137, Mir138-1, Mir138-2, Mir140, Mir17, Mir18a, Mir200c, Mir204, Mir205, Mir20a, Mir20b, Mir21, Mir210, Mir214, Mir217, Mir221, Mir222, Mir23a, Mir24-1, Mir24-2, Mir27a,
Mir30b, Mir30c1, Mir30c2, Mir320a, Mir3582, Mir93, Mir98, Mnda, Msx2, Nbr1, Nfatc1, Noct, Nog, Notch1, Npnt, Nppc, Ostn, Oxtr, Pdlim7, Pparg, Ppp3ca, Prkd1, Prmt3, Ptch1, Pten,
Ptger2, Ptger4, Ranbp3l, Riox1, Rorb, Scube2, Scube3, Sema4d, Sfrp1, Sfrp2, Ski, Smad1, Smad3, Smad5, Smad6, Smurf1, Sox11, Sox2, Sox9, Suco, Taok3, Tent5a, Tmem119, Tmem18, Tmem53,
Tmem64, Tnf, Tnfaip6, Tob1, Tp63, Trpm4, Twist1, Twist2, Twsg1, Vegfa, Vegfc, Wnt10b, Wnt3, Wnt4, Wnt7b, Wwtr1, Yap1, Zhx3

Identifier: GO:0045667
Parent terms: is a regulation of cell differentiation
Regulates: regulates osteoblast differentiation
Child terms with annotated genes: negative regulation of osteoblast differentiation (89); positive regulation of osteoblast differentiation (87)
